GO term: renal sodium ion absorption
Species: Rattus norvegicus
Database: Gene Ontology annotations
Description: A renal system process in which sodium ions are taken up from the collecting ducts and proximal and distal loops of the nephron. In non-mammalian species, absorption may occur in related structures.
Identifier: GO:0070294
Synonyms: nephron sodium ion absorption; renal sodium ion reabsorption
Parent terms: is a renal sodium ion transport; is a renal absorption
Aspect: biological process
Evidence codes: IBA biological aspect of ancestor; IDA direct assay; IEA electronic annotation; ISO sequence orthology; ISS sequence or structural similarity

Genes annotated directly (7):
- Klhl3 (kelch-like family member 3): involved in, ISS; IBA; ISO
- Umod (uromodulin): acts upstream of or within, ISO
- Wnk4 (WNK lysine deficient protein kinase 4): involved in, ISS; IEA; ISO
- Slc12a3 (solute carrier family 12 member 3): involved in, IDA PMID:16275913; ISO
- Guca2b (guanylate cyclase activator 2B): acts upstream of or within, ISO
- Slc12a1 (solute carrier family 12 member 1): involved in, IDA PMID:16275913
- Kcnj1 (potassium inwardly-rectifying channel, subfamily J, member 1): acts upstream of or within, ISO

Genes annotated directly: involved in, ISO (4):
Clcnkb, Ednra, Kcnq1, Oxsr1

Genes annotated directly: involved in, IEA; ISO (5):
Edn1, Ednrb, Stk39, Wnk3, Maged2
